Organism: Homo sapiens
Source: ChEA3 tissue library, heart
Content: genes co-expressed with the factor in samples of this tissue

Co-expressed genes (300):
FOLR1, CBLN2, ZBTB39, GPR50, LYPD6, ISL1, PGLYRP4, GPR19, RP11-501C14.7, KRT18, OTX1, GPR179, INSM1, BMPER, DRC2, ENO1P2, NPAS4, ACTL8, PRIM1, RP11-8P13.1, BNIP3P27, BPIFA1, ZFHX2, JTBP1, LSM12P1,
NRP2, CTC-421K24.1, RPS3AP43, ATP6V0A2, EPHB2, CSNK2A2, BRAP, TET3, SLC6A2, BRPF3, CIT, AGKP1, SKA1, C1orf226, RPS3AP34, LRRC4, RP11-107F6.4, GLI2, NUCLEOLINP1, KLF3P1, RP11-62J1.3, NEMP1, STOX1, AP000563.2, AC009014.3,
RP11-8H2.1, SENP1, PRSS1, H2AC16, ENPP7P5, TBL1Y, GGT3P, RRM2, RSL24D1P8, VN1R81P, FSHR, FAM89A, AMER3, EDARADD, H2AZ1, ITLN2, CASP2, SLC2A3, AC008264.4, BTF3L4, RDH12, RP11-567G24.1, SYT10, DCLRE1B, RP5-864K19.6,
PRDM1, RFWD3, SALL1, COL2A1, MAT2A, NOS1AP, RP11-487I5.4, CACNG4, CSRP2, INHBE, PABPC1P1, LYPD6B, HASPIN, SLC7A1, RPS6P25, PRSS3P2, DUSP6, POLE, NOL4, RPL36AP15, RAD51AP1, SLC10A4, URB2, LRRTM1, CTCF,
TMEM88, LAMA1, RPS12P27, AFF2, ARHGAP19-SLIT1, CHST11, RFC5, CDC6, ARSDP1, RP11-129B9.1, JAG1, CYP2T1P, ALX1, MINAR1, SP1, NUP214, DADB-127H9.10, TRIM71, RP11-175P13.3, ALG8, PSTPIP2, FBXL14, ZSWIM6, SLBP, LRRN1,
RP11-792A8.3, KMT2D, TAC3, MTND2P40, RP11-201O14.2, DPY19L2P5, RP11-90D4.4, SRSF3, CHRNB4, RP11-95J11.1, SRSF2, PPP1R10, LRIG3, SAP130, NBR2, GINS1, IKZF4, SGPL1, TXNP5, RP11-161H23.10, PRKD1, PSTK, SETP10, ABCB11, ZNF415P1,
RFC3, CSRNP2, THPO, TP53I11, ANKRD61, FGD6, SLC16A9, RPS2P41, AJUBA, P2RY6, RP11-551G24.2, RP11-357G3.2, WFDC2, PSMC3IP, PHGDH, EP400, DCDC2B, KANSL2, ASIC1, UGT3A2, RUBCNL, ST8SIA2, SCAF4, CEP72, CYP2F2P,
CHAMP1, ZNF93, RP11-627K11.3, CTTNBP2, SLC5A7, NETO1, CGA, PLPPR4, POM121C, PROM1, EPX, PSPC1, OR7E7P, RNF34, PAQR8, LEF1, SPDYE22P, ZNF92, FZD5, PCNPP1, FOXF2, KB-1907C4.2, SMARCD1, ESPL1, SLC35B4,
NEO1, NUP50, ZNF473, CBX5, RP11-589M4.4, HIC2, RP11-697E2.7, DDIAS, DTL, TBX4, EIF2B1, PHB1P19, USP42, ATP5MFP6, ASS1P12, PCDH7, EZH2, RIOK1, CCKBR, RP11-490K7.4, POLR3B, MCM10, RP4-800M22.2, YTHDF1, NPY,
RP11-427P5.3, RP11-201O14.1, RP11-325L12.5, ODC1, GRHL2, MASP2, NCAPH, CTD-2369P2.12, RSL24D1P3, STAC, ETV5, AC021876.4, SHMT2, DYNLL1, RP11-43D4.2, DNAJC19P8, TBP, ARID1A, E2F8, CAPN13, FAM234B, GGT2P, ZSCAN25, SLC10A5, CDCA3,
CCDC77, MED13L, RAN, DUSP12, SRRM2, NTRK1, KIF4A, RP5-967N21.7, TSEN15P2, RP11-820K3.4, DDX55, RPL6, JADE3, ZNF571, FBLN7, NR6A1, GLI3, TPM3P9, ZC4H2, RP11-139K1.2, RHOA, H2AZP4, RP11-615I2.3, PLPPR5, CDC25A,
RP11-247I13.6, DGCR8, CDC45, CSE1L, ELOF1, CTA-331F8.1, MARS1, RP11-155G14.5, CPAP, RP11-537I16.2, ZKSCAN2, CREB3L2, CXCR4, CHEK1, BCL9, TIMELESS, MCM8, SPATA46, LOC102724560, RP11-330L19.2, KDM6A, ZNF134, MAK, POM121, SERPINB2

Transcription factor: NKX3-1 (NK3 homeobox 1)
